Organism: Homo sapiens
Source: miEAA, NPInter mature

microRNAs (1):
hsa-miR-106a-3p

microRNA set: RP11-327F22.2
